short-term memory
Drosophila melanogaster, Gene Ontology annotations

The memory process that deals with the storage, retrieval and modification of information received a short time (up to about 30 minutes) ago. This type of memory is typically dependent on direct, transient effects of second messenger activation.

Identifier: GO:0007614
Parent terms: is a memory
Aspect: biological process
Evidence codes: IDA direct assay; IEA electronic annotation; IMP mutant phenotype; TAS traceable author statement

Genes annotated directly (28):
- 2mit (2mit): involved in, IMP PMID:24098788
- Ank2 (Ankyrin 2): involved in, IMP PMID:23390136
- Appl (beta amyloid protein precursor-like): involved in, IMP PMID:25609621
- ATP6AP2 (ATPase H+ transporting accessory protein 2): involved in, IMP PMID:26376863
- brp (bruchpilot): involved in, IDA PMID:21368057
- bs (blistered): involved in, IMP PMID:24012317
- cer (crammer): involved in, IDA PMID:19220480
- dnc (dunce): involved in, IMP PMID:19158309; IEA
- drk (downstream of receptor kinase): involved in, IMP PMID:19244537
- Dysb (Dysbindin): involved in, IMP PMID:22049342
- ebo (ellipsoid body open): involved in, IMP PMID:24012317
- Fas2 (Fasciclin 2): involved in, TAS PMID:11703918; TAS PMID:11741030
- Fmr1 (Fragile X messenger ribonucleoprotein 1): involved in, IMP PMID:20463240
- for (foraging): involved in, IMP PMID:17640898
- G9a (G9a): acts upstream of, IMP PMID:21245904
- kis (kismet): involved in, IMP PMID:20716578
- meng (meng-po): involved in, IMP PMID:29473541
- mGluR (metabotropic Glutamate Receptor): involved in, IMP PMID:23720628
- Nf1 (Neurofibromin 1): involved in, IMP PMID:10706287; IMP PMID:20668197
- Nipped-B (Nipped-B): involved in, IMP PMID:26544867
- Nsun2 (NOP2-Sun domain family, member 2): involved in, IMP PMID:22541559
- Pink1 (PTEN-induced putative kinase 1): involved in, IMP PMID:28435104
- Psn (Presenilin): involved in, IMP PMID:20631179
- rg (rugose): involved in, IMP PMID:23790035
- rut (rutabaga): involved in, IMP PMID:19158309
- scb (scab): involved in, TAS PMID:11741030
- shi (shibire): involved in, IMP PMID:19158309
- teq (Tequila): involved in, IDA PMID:19220480

Shown not to apply (2):
- Atx2 (Ataxin-2): involved in, IMP PMID:24344294
- Fmr1 : involved in, IMP PMID:24344294
